somite specification
Homo sapiens, Gene Ontology annotations

The process in which individual somites establish identity during embryogenesis.

Identifier: GO:0001757
Parent terms: is a segment specification; is a embryonic pattern specification; part of somitogenesis
Aspect: biological process
Evidence codes: IEA electronic annotation; ISS sequence or structural similarity

Genes annotated directly (2):
- COBL (cordon-bleu WH2 repeat protein): involved in, ISS; IEA
- RIPPLY1 (ripply transcriptional repressor 1): involved in, ISS
